Organism: Candida albicans SC5314
Source: Gene Ontology annotations
Aspect: biological process
Evidence codes: IBA biological aspect of ancestor

Genes annotated directly (1):
- VAS1 (valine--tRNA ligase): involved in, IBA

GO term: valyl-tRNA aminoacylation
The process of coupling valine to valyl-tRNA, catalyzed by valyl-tRNA synthetase. The valyl-tRNA synthetase is a class-I synthetase. The activated amino acid is transferred to the 2'-OH group of a valine-accetping tRNA. The 2'-O-aminoacyl-tRNA will ultimately migrate to the 3' position via transesterification.
Identifier: GO:0006438
Parent terms: is a tRNA aminoacylation for protein translation
